Organism: Homo sapiens
Source: GTRD 20.06 (part 1 of 4)
Method: at least one ChIP-seq meta-cluster of the factor in the promoter, -1000 to +100 bp from the transcription start site

Bound genes (9371):
A1BG-AS1, AAAS, AAMDC, AAMP, AANAT, AASDH, AASDHPPT, AATBC, AATF, ABCA10, ABCA15P, ABCA17P, ABCA2, ABCA3, ABCA6, ABCA9, ABCB10, ABCB8, ABCB9, ABCC3, ABCC5, ABCC5-AS1, ABCD1, ABCD2, ABCD3,
ABCE1, ABCF1, ABCF2, ABCF3, ABHD11, ABHD12, ABHD14A-ACY1, ABHD14B, ABHD15, ABHD16A, ABHD17B, ABHD18, ABHD2, ABHD3, ABHD5, ABI2, ABI3, ABI3BP, ABITRAM, ABL1, ABL2, ABLIM1, ABO, ABRACL, ABRAXAS2,
ABT1, ABTB2, ABTB3, AC000120.1, AC002310.4, AC002375.1, AC002470.1, AC003102.1, AC003965.2, AC004053.1, AC004223.2, AC004233.3, AC004466.2, AC004471.1, AC004584.3, AC004702.1, AC004771.4, AC004803.1, AC004817.3, AC004825.2, AC004832.4, AC004839.2, AC004908.2, AC004917.1, AC005224.1,
AC005280.1, AC005304.1, AC005332.1, AC005332.4, AC005342.1, AC005342.2, AC005486.1, AC005523.1, AC005625.1, AC005696.1, AC005757.1, AC005785.1, AC005828.3, AC005828.4, AC006026.3, AC006146.1, AC006483.2, AC006581.1, AC006581.2, AC007106.1, AC007314.1, AC007375.3, AC007389.5, AC007513.1, AC007610.2,
AC007663.3, AC007731.3, AC007923.4, AC007950.2, AC007991.2, AC008115.1, AC008149.1, AC008280.3, AC008507.2, AC008572.1, AC008655.2, AC008667.3, AC008667.4, AC008686.1, AC008734.2, AC008738.1, AC008750.4, AC008750.5, AC008760.2, AC008840.1, AC008875.1, AC009086.2, AC009097.4, AC009126.1, AC009309.1,
AC009403.2, AC009522.1, AC009570.1, AC009686.1, AC009812.1, AC010205.1, AC010319.3, AC010333.3, AC010422.2, AC010445.1, AC010542.4, AC010634.1, AC010729.2, AC010761.2, AC010761.5, AC010761.6, AC010883.1, AC010997.3, AC011445.1, AC011445.2, AC011450.1, AC011468.5, AC011731.1, AC011747.2, AC011815.1,
AC011840.3, AC012213.4, AC012313.7, AC012313.9, AC012456.2, AC012615.5, AC013403.2, AC013549.3, AC013565.3, AC013726.1, AC013762.1, AC015712.7, AC015795.1, AC015813.1, AC015853.1, AC015908.4, AC015912.3, AC016405.2, AC016738.1, AC016773.1, AC016831.1, AC016957.2, AC017083.1, AC017100.1, AC017104.1,
AC017104.3, AC018450.1, AC018653.1, AC018761.2, AC018761.3, AC019118.2, AC019254.1, AC020558.2, AC020659.2, AC020765.2, AC020910.5, AC020978.5, AC021534.1, AC022034.4, AC022098.2, AC022146.2, AC022182.1, AC022201.2, AC022364.1, AC022400.4, AC022509.4, AC022784.6, AC022916.1, AC023389.1, AC025031.4,
AC025048.1, AC025262.1, AC025370.1, AC025437.4, AC025766.1, AC026191.1, AC026355.2, AC026355.3, AC026458.2, AC027279.2, AC034102.3, AC034102.6, AC034232.2, AC036214.2, AC040904.1, AC040914.1, AC048341.2, AC051619.4, AC051619.6, AC051619.7, AC058791.1, AC063962.1, AC063976.1, AC064801.1, AC064807.3,
AC068196.1, AC068205.2, AC068389.2, AC068473.5, AC068491.3, AC068831.6, AC069148.1, AC069234.4, AC069287.3, AC073046.1, AC073094.1, AC073314.1, AC073333.1, AC073657.1, AC073957.1, AC074032.1, AC074050.2, AC074135.1, AC074212.1, AC074327.1, AC078909.1, AC078929.1, AC079171.1, AC079305.1, AC079801.1,
AC080013.5, AC080078.1, AC082651.4, AC083843.2, AC083880.1, AC083900.1, AC084036.1, AC084125.3, AC084211.1, AC084782.1, AC084871.1, AC087164.1, AC087190.2, AC087239.1, AC087280.2, AC087362.1, AC087392.5, AC087481.3, AC087521.3, AC087623.2, AC090115.1, AC090164.2, AC090360.1, AC090409.1, AC090502.2,
AC090506.1, AC090589.2, AC090617.1, AC090912.1, AC090970.2, AC091132.2, AC091212.1, AC091271.1, AC091564.6, AC091965.1, AC091965.4, AC092171.4, AC092354.1, AC092567.1, AC092944.1, AC093010.2, AC093297.1, AC093503.1, AC093503.2, AC093512.1, AC093766.1, AC093904.1, AC093915.1, AC093916.1, AC096920.1,
AC097358.2, AC097713.1, AC099329.1, AC099343.2, AC099552.3, AC099811.5, AC100793.2, AC100801.1, AC100830.2, AC100847.1, AC103691.1, AC103876.1, AC103952.1, AC104123.1, AC104435.2, AC104461.1, AC104564.3, AC104695.4, AC104758.5, AC105105.3, AC105206.1, AC106739.1, AC107074.1, AC107294.1, AC108134.2,
AC108136.1, AC108752.1, AC109347.2, AC110285.5, AC110285.6, AC110769.2, AC111194.1, AC112220.2, AC112236.2, AC112721.2, AC113331.1, AC114271.1, AC114488.3, AC114489.1, AC114776.1, AC114803.1, AC115619.1, AC116025.2, AC116036.2, AC117473.1, AC117498.1, AC118553.1, AC118754.2, AC118755.1, AC119396.1,
AC120024.1, AC122688.2, AC123595.2, AC125494.1, AC125494.3, AC125603.3, AC126696.1, AC127024.2, AC127459.1, AC127496.5, AC130371.1, AC131235.3, AC133065.1, AC133550.3, AC133919.2, AC134043.2, AC134772.1, AC135048.3, AC135050.5, AC135782.2, AC135782.3, AC136431.1, AC136475.5, AC137630.3, AC138123.1,
AC139149.1, AC139530.1, AC140725.1, AC142472.1, AC145285.3, AC211433.2, AC231533.1, AC233992.1, AC239799.1, AC242426.2, AC242426.3, AC243547.2, AC243571.2, AC243960.1, AC244035.2, AC244090.3, AC245014.1, AC245014.3, AC245052.1, AC245140.2, AC246785.3, AC254629.1, ACAA2, ACAA2P1, ACACA,
ACACB, ACAD10, ACAD8, ACAD9, ACADVL, ACBD3, ACBD4, ACBD5, ACHE, ACKR3, ACO2, ACOT13, ACOT2, ACOT8, ACOX2, ACOXL, ACOXL-AS1, ACP1, ACP2, ACP5, ACRBP, ACSF2, ACSF3, ACSL1, ACSL6,
ACSM1, ACSM3, ACSS2, ACTG1, ACTMAP, ACTN1, ACTN4, ACTR10, ACTR1A, ACTR1B, ACTR3, ACTR8, ACTRT3, ACVR1, ACVR1B, ACVR2A, ACY1, ACY3, ACYP1, ADA2, ADAD2-AS1, ADAM10, ADAM17, ADAM18, ADAM19,
ADAM22, ADAM28, ADAMTS1, ADAMTS13, ADAMTS18, ADAMTS3, ADAMTS6, ADAMTS7P4, ADAP1, ADAP2, ADAR, ADARB1, ADARB2, ADAT2, ADAT3, ADCK2, ADCY7, ADCY9, ADD1, ADD2, ADD3-AS1, ADGRA2, ADGRA3, ADGRB2, ADGRD1,
ADGRE5, ADGRF3, ADGRG1, ADGRG7, ADGRL1, ADGRL3, ADH5, ADIPOR1, ADIPOR2, ADNP, ADO, ADPRHL1, ADPRM, ADRA1D, ADRB1, ADRB3, ADRM1, ADSL, ADSS1, ADSS2, AEBP2, AF001550.1, AF111167.1, AF127936.1, AF129075.2,
AF129408.1, AF213884.3, AF230666.1, AF241728.1, AFF1, AFG2A, AFG2B, AGA, AGAP3, AGBL5, AGGF1, AGO3, AGPAT2, AGPAT4, AGPAT5, AGPS, AGPS-DT, AGRN, AHCTF1, AHCYL1, AHCYL2, AHI1, AHNAK, AHNAK2, AHRR,
AHSA1, AHSA2P, AHSP, AIDA, AIF1, AIFM1, AIG1, AIMP1, AIMP2, AIRIM, AJUBA, AK2, AK3, AK4, AK5, AK6, AK7, AK9, AKAP1, AKAP13, AKAP17A, AKAP19, AKAP7, AKAP8L, AKAP9,
AKIP1, AKNA, AKNAD1, AKR1B1, AKR1B15, AKR1C1, AKR1C3, AKT1, AKT2, AKTIP, AL008636.1, AL008718.2, AL008721.2, AL008729.2, AL009181.1, AL022313.2, AL023806.1, AL031123.2, AL031280.1, AL031600.2, AL031665.2, AL031674.1, AL031687.1, AL033379.1, AL034548.1,
AL035420.3, AL049541.1, AL049780.2, AL050403.2, AL078612.1, AL080276.2, AL109811.4, AL117190.2, AL117332.1, AL121829.2, AL121845.4, AL121944.1, AL133343.1, AL133346.1, AL133520.1, AL133551.1, AL135818.1, AL136309.4, AL137026.1, AL137802.2, AL137856.1, AL138831.1, AL138966.2, AL138995.1, AL139246.1,
AL139286.2, AL139288.1, AL157373.2, AL157813.1, AL157831.2, AL157888.1, AL158151.3, AL158152.2, AL158817.1, AL158847.1, AL160004.1, AL160271.2, AL160291.1, AL160313.1, AL161668.1, AL161669.3, AL161729.2, AL161937.1, AL162258.2, AL162713.1, AL353708.1, AL353708.3, AL353771.1, AL353801.3, AL355001.2,
AL355075.3, AL355297.3, AL355300.1, AL356017.1, AL356311.1, AL356387.1, AL356488.2, AL357033.3, AL357078.1, AL357673.2, AL358933.1, AL359182.1, AL359258.2, AL359636.1, AL359649.1, AL359711.2, AL360012.1, AL360270.3, AL365273.1, AL390066.1, AL390816.1, AL391069.3, AL391863.2, AL392046.1, AL392086.1,
AL445471.2, AL445490.1, AL450003.1, AL512625.2, AL513327.3, AL583722.3, AL589739.1, AL590787.1, AL591167.1, AL591848.3, AL591926.5, AL592071.1, AL592295.4, AL592431.2, AL596087.3, AL627171.1, AL627230.4, AL663074.1, AL672277.1, AL683813.1, AL691403.2, AL731577.1, AL732314.6, ALAD, ALAS1,
ALCAM, ALDH1A2, ALDH1B1, ALDH2, ALDH3A2, ALDH3B1, ALDH3B2, ALDH5A1, ALDH9A1, ALDOA, ALDOC, ALG10, ALG10B, ALG11, ALG13, ALG14, ALG1L10P, ALG1L2, ALG3, ALG8, ALG9, ALKAL2, ALKBH1, ALKBH2, ALKBH3,
ALKBH3-AS1, ALKBH7, ALKBH8, ALLC, ALOX5AP, ALPL, ALX4, AMBRA1, AMDHD1, AMIGO2, AMMECR1, AMMECR1L, AMN1, AMN1-AS1, AMPD2, AMPD3, AMT, AMZ2, AMZ2P1, ANAPC1, ANAPC10, ANAPC15, ANAPC16, ANAPC5, ANAPC7,
ANGPTL4, ANGPTL6, ANK1, ANK2, ANK3, ANKDD1A, ANKDD1B, ANKH, ANKIB1, ANKLE2, ANKMY1, ANKRA2, ANKRD11, ANKRD12, ANKRD13C-DT, ANKRD13D, ANKRD17, ANKRD17-DT, ANKRD20A11P, ANKRD24, ANKRD26, ANKRD27, ANKRD28, ANKRD29, ANKRD31,
ANKRD35, ANKRD36, ANKRD37, ANKRD40, ANKRD44, ANKRD50, ANKRD53, ANKRD54, ANKRD55-AS1, ANKRD6, ANKRD65, ANKRD9, ANKS1A, ANKS1B, ANKS3, ANKS6, ANO1, ANO10, ANO6, ANP32A, ANP32AP1, ANP32E, ANPEP, ANTXR1, ANTXR2,
ANXA11, ANXA2, ANXA2R, ANXA3, ANXA5, ANXA6, AP000345.2, AP000474.1, AP000692.2, AP000769.2, AP000777.1, AP000781.1, AP000786.1, AP000894.4, AP000944.1, AP001021.3, AP001062.2, AP001107.3, AP001107.5, AP001160.2, AP001160.3, AP001178.1, AP001180.2, AP001189.4, AP001189.5,
AP001267.2, AP001267.4, AP001269.4, AP001363.2, AP001412.1, AP001437.1, AP001453.1, AP001469.3, AP001893.3, AP002358.1, AP002478.2, AP002856.3, AP003068.1, AP003419.3, AP003498.1, AP003555.1, AP005264.4, AP005273.1, AP005329.3, AP005482.2, AP006621.4, AP1AR, AP1B1, AP1G1, AP1M1,
AP1S3, AP2A1, AP2A2, AP2B1, AP2M1, AP3D1, AP3M2, AP3S2, AP4B1, AP4E1, AP5S1, AP5Z1, APAF1, APBA1, APBA3, APBB1, APBB1IP, APBB2, APBB3, APC2, APCDD1, APCDD1L, APELA, APH1A, API5,
APIP, APLF, APMAP, APOBEC3C, APOBEC3D, APOBR, APOC1, APOC4, APOD, APOL2, APOLD1, APOM, APOO, APPBP2, APPL1, APPL2, APRT, AQP1, AQP10, AQP4-AS1, AQP8, AQR, AR, ARAP1, ARAP2-AS1,
ARAP3, ARB2A, AREG, AREL1, ARF4, ARF5, ARF6, ARFGEF1-DT, ARFGEF2, ARFRP1, ARHGAP1, ARHGAP11B-DT, ARHGAP15, ARHGAP17, ARHGAP22, ARHGAP23, ARHGAP24, ARHGAP25, ARHGAP26, ARHGAP27, ARHGAP28, ARHGAP29, ARHGAP30, ARHGAP31, ARHGAP31-AS1,
ARHGAP42, ARHGAP45, ARHGAP5, ARHGAP6, ARHGDIA, ARHGDIB, ARHGEF1, ARHGEF10, ARHGEF12, ARHGEF16, ARHGEF17, ARHGEF19, ARHGEF2, ARHGEF2-AS2, ARHGEF37, ARHGEF6, ARHGEF7, ARID1A, ARID1B, ARID2, ARID3B, ARID3C, ARID4B, ARID5A, ARIH1,
ARIH2, ARK2C, ARK2N, ARL11, ARL13B, ARL14EP, ARL2, ARL2-SNX15, ARL2BP, ARL4A, ARL5A, ARL5B, ARL6, ARL6IP4, ARL6IP6, ARMC10, ARMC7, ARMC8, ARMC9, ARMCX5, ARMCX5-GPRASP2, ARMH2, ARMH3, ARPC4, ARPC4-TTLL3,
ARPC5, ARPC5L, ARPP19, ARPP21, ARRB1, ARRB2, ARRDC1-AS1, ARRDC2, ARRDC3, ARRDC3-AS1, ARSA, ARSB, ARSG, ART4, ARTN, ARV1, ARVCF, ASAH1, ASAP1, ASAP3, ASB10, ASB13, ASB7, ASB8, ASCC1,
ASF1A, ASIC2, ASIC4, ASL, ASNSD1, ASPH, ASPHD1, ASPHD2, ASTL, ASXL1, ASXL2, ATAD1, ATAD2, ATAD2B, ATAD3A, ATAD3B, ATAD5, ATF1, ATF3, ATF4, ATF6, ATF6-DT, ATF7IP, ATG101, ATG13,
ATG14, ATG16L1, ATG16L2, ATG2A, ATG3, ATG4A, ATG4B, ATG4D, ATL1, ATL2, ATL3, ATM, ATMIN, ATN1, ATOSB, ATOX1, ATP10A, ATP11A, ATP11B, ATP13A1, ATP13A3, ATP1A1, ATP1A3, ATP1B1, ATP1B3,
ATP23, ATP2A2, ATP2B1, ATP2B4, ATP2C1, ATP5F1A, ATP5F1D, ATP5MC3, ATP5ME, ATP5MF, ATP5MF-PTCD1, ATP5MGP3, ATP5MGP7, ATP5MJ, ATP5PD, ATP5PDP1, ATP5PF, ATP6AP1, ATP6AP2, ATP6V0A2, ATP6V0B, ATP6V1B2, ATP6V1E2, ATP6V1F, ATP6V1FP1,
ATP6V1G2, ATP6V1G2-DDX39B, ATP7A, ATP7B, ATP8A1, ATP8A2, ATP8B1-AS1, ATP8B2, ATP8B3, ATP9B, ATPSCKMT, ATR, ATXN1, ATXN2L, ATXN3, ATXN7L3, ATXN7L3-AS1, AUP1, AURKA, AURKAIP1, AURKC, AUTS2, AVP, AVPI1, AXDND1,
AXL, AZIN1, B3GALT9, B3GAT1, B3GNT2, B3GNT5, B3GNT8, B4GALT2, B4GALT4, B4GALT5, B4GALT6, B4GAT1, B4GAT1-DT, B9D1, BAALC, BABAM1, BABAM2, BACC1, BAG1, BAG3, BAG6, BAHCC1, BAHD1, BAIAP2, BAIAP2L1,
BAIAP3, BANF1, BANK1, BANP, BAP1, BATF, BATF2, BATF3, BAX, BAZ1A, BAZ1A-AS1, BAZ1B, BAZ2A, BAZ2B, BAZ2B-AS1, BBC3, BBLN, BBS1, BBS2, BBS9, BBX, BCAM, BCAN-AS2, BCAP29, BCAP31,
BCAR3, BCAS2, BCAT1, BCAT2, BCCIP, BCDIN3D-AS1, BCKDHA, BCKDK, BCL10, BCL11A, BCL11B, BCL2, BCL2A1, BCL2L1, BCL2L12, BCL2L13, BCL2L2, BCL2L2-PABPN1, BCL3, BCL7A, BCL7B, BCL9, BCL9L, BCOR, BCR,
BCRP3, BCRP8, BCYRN1, BDH1, BDP1, BECN1, BEGAIN, BEND3, BFSP2, BFSP2-AS1, BGLAP, BHLHA15, BHLHE40, BHLHE40-AS1, BICRAL, BIK, BIN1, BIN3, BIRC2, BIRC3, BIRC6, BISPR, BKGD, BLM, BLMH,
BLOC1S1, BLOC1S2, BLOC1S4, BLTP1, BLTP3B, BLZF1, BMF, BMP1, BMP2K, BMP2K-DT, BMP8A, BMS1P4, BMS1P4-AGAP5, BNC2, BNC2-AS1, BNIP1, BNIP3L, BOD1L1, BOLA1, BOP1, BORA, BORCS5, BORCS8, BPHL, BPNT1,
BPTF, BRAP, BRCA2, BRD1, BRD10, BRD2, BRD3, BRD3OS, BRD7, BRD8, BRD9, BRD9P1, BRF1, BRF2, BRI3, BRI3BP, BRIP1, BRIX1, BRME1, BROX, BRPF1, BRPF3, BRSK1, BRWD1, BRWD3,
BSDC1, BSG, BST2, BTAF1, BTBD19, BTBD3, BTF3, BTF3L4, BTG1, BTG2, BTG2-DT, BTK, BTN2A2, BTN3A3, BTRC, BUB1, BUB1B, BUB3, BUD13, BUD13-DT, BX284668.6, BX323046.1, BX539320.1, BYSL, BZW1,
BZW1-AS1, C10orf95-AS1, C11orf21, C11orf68, C11orf96, C11orf98, C12orf42, C12orf43, C12orf57, C12orf60, C12orf76, C14orf119, C14orf93, C15orf61, C15orf62, C16orf86, C16orf95, C17orf100, C17orf75, C18orf54, C19orf25, C19orf38, C19orf53, C19orf73, C19orf81,
C19orf84, C1D, C1GALT1C1, C1orf167, C1orf174, C1orf21, C1orf21-DT, C1orf35, C1orf74, C1QBP, C1QL1, C1QL4, C1QTNF6, C1S, C20orf141, C20orf204, C20orf96, C21orf58, C22orf15, C22orf46P, C2CD2, C2CD2L, C2CD3, C2CD5, C2orf42,
C2orf69, C2orf92, C3, C3orf38, C3orf85, C3orf86P, C4BPB, C4orf33, C4orf36, C4orf46, C5AR1, C5AR2, C5orf15, C5orf22, C5orf24, C6orf136, C6orf52, C6orf89, C8G, C8orf33, C8orf44, C8orf58, C8orf82, C9orf43, C9orf78,
C9orf85, CA1, CA11, CA12, CA13, CA5BP1, CAAP1, CAB39, CABIN1, CABLES1, CABP1, CABP5, CACHD1, CACNA1A, CACNA1E, CACNA1F, CACNA1H, CACNA2D4, CACNB2, CACNB3, CACNG6, CACUL1, CACYBP, CAD, CADM4,
CALB2, CALCOCO1, CALCOCO2, CALM1, CALM2, CALM3, CALR, CALU, CALY, CAMK1D, CAMK2D, CAMK2N1, CAMKMT, CAMLG, CAMSAP2, CAND1, CANX, CAP1, CAP1P2, CAPG, CAPN1, CAPN1-AS1, CAPN10, CAPN14, CAPN5,
CAPN7, CAPNS1, CAPRIN1, CAPS2, CARD8, CARD8-AS1, CARHSP1, CARHSP1-DT, CARM1, CARNMT1, CARS2, CASC11, CASC2, CASC3, CASC9, CASKIN1, CASP2, CASP3, CASP6, CASP7, CASP8, CASP8AP2, CASP9, CASS4, CAST,
CASTOR2, CASTOR3P, CASZ1, CAT, CATSPER4, CATSPERG, CBFA2T2, CBFA2T3, CBLN3, CBR3-AS1, CBR4, CBX1, CBX2, CBX3, CBX7, CBX8, CC2D2A, CCAR1, CCAR2, CCDC102A, CCDC102B, CCDC106, CCDC12, CCDC126, CCDC127,
CCDC137P1, CCDC138, CCDC14, CCDC142, CCDC144A, CCDC146, CCDC148, CCDC15, CCDC159, CCDC162P, CCDC171, CCDC174, CCDC187, CCDC22, CCDC28A, CCDC28A-AS1, CCDC3, CCDC33, CCDC38, CCDC47, CCDC50, CCDC51, CCDC57, CCDC59, CCDC6,
CCDC69, CCDC7, CCDC71, CCDC71L, CCDC74B, CCDC77, CCDC78, CCDC80, CCDC83, CCDC85C, CCDC86, CCDC88A, CCDC88B, CCDC88C, CCDC9, CCDC90B, CCDC91, CCDC93, CCDC97, CCL15, CCL25, CCL3-AS1, CCL3L3, CCL4, CCM2,
CCN1, CCNB1IP1, CCNB3, CCNC, CCND2, CCNE2, CCNG1, CCNG2, CCNH, CCNI, CCNK, CCNL1, CCNT2, CCNYL1, CCP110, CCPG1, CCR5, CCR5AS, CCRL2, CCSER2, CCT4, CCT5, CCT6A, CCT6P1, CCT7,
CCT7P2, CCT8, CCZ1, CCZ1B, CCZ1P1, CD101, CD160, CD163L1, CD164, CD164L2, CD19, CD1D, CD207, CD22, CD226, CD24, CD244, CD28, CD2BP2, CD300LG, CD33, CD36, CD37, CD4, CD53,
CD55, CD58, CD59, CD63, CD70, CD72, CD79B, CD82, CD86, CD9, CDADC1, CDC123, CDC14A, CDC16, CDC20B, CDC25B, CDC25C, CDC26, CDC27, CDC34, CDC37, CDC37L1, CDC37L1-DT, CDC42, CDC42BPA,
CDC42EP4, CDC42EP5, CDC42SE1, CDC42SE2, CDC45, CDC50A, CDC7, CDC73, CDCA2, CDCA3, CDCA4, CDCA5, CDCA7, CDCA7L, CDH17, CDH22, CDH23, CDH24, CDHR1, CDIN1, CDK1, CDK10, CDK11A, CDK11B, CDK12,
CDK13, CDK17, CDK18, CDK5, CDK5R1, CDK5RAP1, CDK5RAP2, CDK5RAP3, CDK6, CDK6-AS1, CDK9, CDKAL1, CDKL1, CDKL3, CDKL5, CDKN1C, CDKN2AIP, CDKN2D, CDNF, CDON, CDR2, CDYL, CEACAM21, CEACAM7, CEBPZOS,
CECR2, CECR3, CELA2A, CELA2B, CELF1, CELF2, CELF3, CEMIP2, CENATAC, CENPC, CENPF, CENPM, CENPO, CENPP, CENPQ, CENPT, CENPU, CENPV, CENPW, CEP112, CEP120, CEP128, CEP135, CEP170, CEP290,
CEP295, CEP350, CEP44, CEP57, CEP72, CEP78, CEP85, CEP95, CEP97, CEPT1, CERCAM, CEROX1, CERS4, CERS5, CERS6, CERT1, CES1, CFAP107, CFAP161, CFAP184-OT1, CFAP20, CFAP251, CFAP276, CFAP298, CFAP298-TCP10L,
CFAP410, CFAP418, CFAP418-AS1, CFAP52, CFAP54, CFAP61, CFAP69P1, CFAP73, CFAP74, CFAP95, CFAP96, CFAP99, CFDP1, CFHR3, CFHR4, CFL1, CFL1P1, CFL1P8, CFLAR, CFLAR-AS1, CGGBP1, CGN, CHAD, CHAF1A, CHCHD1,
CHCHD2, CHCHD2P1, CHCHD6, CHCT1, CHD1, CHD1L, CHD2, CHD4, CHD7, CHD8, CHD9, CHD9NB, CHFR, CHI3L2, CHIC1, CHID1, CHIT1, CHLSN, CHM, CHMP1B, CHMP2A, CHMP3, CHMP4A, CHMP4B, CHMP5,
CHMP7, CHORDC1, CHPF, CHPT1, CHRAC1, CHRM3-AS2, CHRNA1, CHRNA5, CHRNA9, CHROMR, CHST10, CHST11, CHST15, CHSY1, CHTF8, CHTOP, CIAO1, CIAO2A, CIAO3, CIAPIN1, CIB2, CIC, CIDECP1, CIITA, CILK1,
CIMAP1B, CIMAP1D, CIMAP3, CIMIP5, CIP2A, CIRBP, CIRSR, CISD2, CISD3, CITED2, CIZ1, CKAP2, CKAP2-DT, CKAP4, CKAP5, CKB, CKS1B, CKS2, CLASP1, CLASP2, CLBA1, CLCF1, CLCN2, CLCN3, CLCN6,
CLDN14-AS1, CLDN15, CLDN22, CLDN7, CLEC11A, CLEC14A, CLEC16A, CLEC17A, CLEC2D, CLEC7A, CLECL1P, CLIC1, CLIC2, CLIC4, CLIC5, CLINT1, CLK1, CLK3, CLLU1-AS1, CLMP, CLN3, CLN5, CLN8, CLNS1A, CLOCK,
CLP1, CLPP, CLPTM1, CLPX, CLSPN, CLSTN1, CLTA, CLTC, CLTCL1, CLU, CLUH, CLUL1, CMBL, CMC1, CMPK2, CMTM3, CMTR1, CMTR2, CNDP2, CNEP1R1, CNGB1, CNIH2, CNIH3, CNKSR3, CNN1,
CNN2, CNN3, CNNM4, CNOT1, CNOT10, CNOT12, CNOT2, CNOT4, CNOT6, CNOT6L, CNOT7, CNOT8, CNOT9, CNPPD1, CNPY1, CNR2, CNST, CNTD1, CNTNAP2, CNTRL, COA1, COA3, COA4, COA5, COA6,
COA6-AS1, COASY, COCH-AS1, COG1, COG3, COIL, COL11A2, COL13A1, COL18A1-AS2, COL1A1, COL20A1, COL22A1, COL23A1, COL27A1, COL4A2, COL6A1, COL6A4P1, COL6A5, COL9A2, COLEC11, COLGALT1, COMMD1, COMMD3, COMMD3-BMI1, COMMD4,
COMMD6, COMP, COP1, COPE, COPS3, COPS4, COPS7A, COPS7B, COQ10B, COQ4, COQ5, COQ7, COQ7-DT, COQ9, CORO1A, CORO1B, CORO1C, CORO2A, CORO2B, CORO7, CORO7-PAM16, COTL1, COX10, COX10-DT, COX11,
COX14, COX15, COX16, COX17, COX18, COX19, COX20, COX6C, COX7A2L, COX7B, COX7CP3, CP, CPA6, CPAP, CPEB3, CPEB4, CPED1, CPLX1, CPNE6, CPNE7, CPOX, CPQ, CPS1, CPSF1, CPSF2,
CPT1A, CPT1C, CPT2, CPVL, CPXM1, CR559946.1, CRABP2, CRACD, CRACR2B, CRADD, CRADD-AS1, CRAMP1, CRAT, CRB1, CRB2, CRB3, CREB1, CREB3L3, CREB3L4, CREB5, CREBL2, CRELD1, CRELD2, CREM, CRIP2,
CRIPT, CRK, CRKL, CRLF1, CRLF2, CRLS1, CRNKL1, CROCC2, CRPPA-AS1, CRTAP, CRTC1, CRTC3-AS1, CRY1, CRY2, CRYAB, CRYBB2P1, CRYBG2, CRYGN, CRYGS, CRYZ, CRYZL1, CRYZL2P-SEC16B, CS, CSAD, CSF1,
CSF1R, CSF2RA, CSGALNACT2-DT, CSHL1, CSK, CSMD1, CSNK1A1, CSNK1D, CSNK1G1, CSNK1G2, CSNK2A1, CSNK2A2, CSNK2B, CSRNP1, CST3, CSTB, CSTF1, CSTF2, CSTF3, CSTF3-DT, CT62, CTB-1I21.1, CTBP2, CTBS, CTCF,
CTCFL, CTDNEP1, CTDP1, CTDSP1, CTDSP2, CTDSPL2, CTH, CTIF, CTNNA2, CTNNAL1, CTNNB1, CTNNBIP1, CTNNBL1, CTNND1, CTR9, CTSA, CTSB, CTSD, CTSH, CTSS, CTTN, CTTNBP2, CTU1, CUEDC1, CUL3,
CUL4A, CUL5, CUL7, CUTC, CUX1, CWC15, CWC25, CWC27, CWF19L1, CX3CL1, CXCL2, CXCR3, CXCR4, CXXC1, CXXC4, CXXC4-AS1, CXXC5, CYB561, CYB561A3, CYB561D2, CYB5D1, CYB5R1, CYB5R3, CYB5R4, CYBA,
CYC1, CYCS, CYFIP2, CYGB, CYP17A1, CYP2R1, CYP2W1, CYP46A1, CYP4A11, CYP4F36P, CYP4V2, CYP4X1, CYP51A1, CYP51A1-AS1, CYREN, CYRIB, CYTH1, CYTOR, DAAM1, DAB1, DAB2IP, DACH1, DACT1, DACT3, DACT3-AS1,
DAGLB, DALRD3, DAND5, DAPK3, DARS1, DARS1-AS1, DAXX, DAZAP1, DAZAP2, DBF4, DBF4B, DBIL5P, DBNDD1, DBNDD2, DBNL, DCAF13, DCAF15, DCAF16, DCAF17, DCAF6, DCAF7, DCBLD1, DCBLD2, DCHS1, DCK,
DCLRE1B, DCP1B, DCP2, DCPH1, DCTD, DCTN2, DCTN4, DCTN5, DCUN1D2, DCUN1D3, DCUN1D4, DCUN1D5, DDA1, DDHD1, DDIAS, DDIT4, DDN, DDOST, DDR1, DDR2, DDRGK1, DDX1, DDX11, DDX11L10, DDX17,
DDX18, DDX21, DDX23, DDX24, DDX31, DDX39B, DDX39B-AS1, DDX3X, DDX41, DDX42, DDX46, DDX49, DDX5, DDX50, DDX51, DDX52, DDX56, DDX59, DDX60, DEAF1, DECR1, DECR2, DEDD, DEF6, DEF8,
DEGS1, DEK, DENND11, DENND1C, DENND2B, DENND2D, DENND3, DENND3-AS1, DENND4A, DENND4B, DENND4C, DENND5B-AS1, DENND6A, DENND6A-DT, DENND6B, DEPDC4, DEPDC5, DES, DESI1, DET1, DGAT1, DGAT2L6, DGCR6L, DGCR8, DGKA,
DGKD, DGKE, DGKG, DGKH, DGKQ, DGKZ, DGUOK, DHCR7, DHCR7-DT, DHDDS, DHFR, DHFR2, DHH-AS1, DHODH, DHRS1, DHRS11, DHRS12, DHRS13, DHX15, DHX16, DHX29, DHX33, DHX36, DHX38, DHX40,
DHX57, DHX8, DIABLO, DICER1, DICER1-AS1, DIMT1, DIMT1P1, DIO1, DIO2, DIO3OS, DIP2A, DIPK2A, DIS3L, DIS3L2, DISC1, DISP3, DIXDC1, DKKL1, DLAT, DLD, DLEU2, DLG2, DLG3, DLG4, DLG5,
DLGAP1-AS6, DLGAP4, DLGAP4-AS1, DLL1, DLL3, DLL4, DLST, DLX2, DMAC2, DMAC2L, DMAP1, DMBX1, DMC1, DMD, DMGDH, DMPK, DMTF1, DMTF1-AS1, DMTN, DMWD, DMXL1, DMXL2, DNAAF10, DNAAF19, DNAAF3,
DNAAF5, DNAAF8, DNAAF9, DNAH14, DNAH2, DNAI7, DNAJA2, DNAJA2-DT, DNAJA3, DNAJB1, DNAJB11, DNAJB12, DNAJB14, DNAJB2, DNAJB4, DNAJB5, DNAJB6, DNAJB8, DNAJB9, DNAJC1, DNAJC11, DNAJC14, DNAJC16, DNAJC25, DNAJC25-GNG10,
DNAJC5, DNAJC9-AS1, DNASE1L3, DNASE2, DNHD1, DNM1, DNM2, DNMT1, DNMT3A, DNPEP, DNPEP-AS1, DNTTIP1, DNTTIP2, DOC2A, DOCK10, DOCK2, DOCK6, DOCK9, DOHH, DOK1, DOK2, DOK3, DOLK, DONSON, DOP1A,
DOT1L, DPAGT1, DPCD, DPEP1, DPF1, DPH2, DPH5, DPH5-DT, DPH7, DPM2, DPP3, DPP9, DPY19L1, DPY19L4, DPYD, DPYSL2, DR1, DRAM2, DRAP1, DRC3, DRC5, DRC7, DRC8, DRG2, DROSHA,
DSCC1, DSEL, DST, DSTYK, DTD1, DTL, DTNA, DTNB, DTNBP1, DTWD1, DTX1, DTX4, DTYMK, DUS1L, DUS2, DUS3L, DUSP1, DUSP10, DUSP11, DUSP12, DUSP13B, DUSP15, DUSP16, DUSP2, DUSP22,
DXO, DYM, DYNC1I1, DYNC1I2, DYNC1LI2, DYNC2I1, DYNC2I2, DYNC2LI1, DYRK1A, DYRK3, DYRK4, DZANK1, DZIP3, E2F3, E2F6, E2F8, EARS2, EBAG9, EBF1, EBI3, ECE1, ECH1, ECHDC1, ECHS1, ECI1,
ECI2-DT, ECM2, ECPAS, ECSIT, ECT2, EDC4, EDEM2, EEA1, EEF1A1, EEF1B2, EEF1DP6, EEF1G, EEF2KMT, EEFSEC, EEIG2, EEPD1, EFCAB6, EFCAB6-DT, EFCAB7, EFEMP2, EFHB, EFHC1, EFHD1, EFL1, EFNA1,
EFNA5, EFR3B, EFTUD2, EGFL7, EGLN1, EGLN3, EGR2, EGR3, EHBP1L1, EHD1, EHD3, EHMT1, EID1, EIF1, EIF1AD, EIF1AX, EIF1B, EIF2A, EIF2AK4, EIF2B1, EIF2B2, EIF2B4, EIF2B5, EIF3A, EIF3E,
EIF3F, EIF3H, EIF3I, EIF3J, EIF3J-DT, EIF3K, EIF3L, EIF3M, EIF4A2, EIF4A3, EIF4B, EIF4E, EIF4E2, EIF4E3, EIF4ENIF1, EIF4G2, EIF4G3, EIF4H, EIF5A, EIF5A2, EIF5B, EIF6, EIPR1, ELAC2, ELANE,
ELAPOR1, ELAVL1, ELF1, ELF3, ELF4, ELK3, ELK4, ELL, ELL2, ELL3, ELMO1, ELMOD3, ELN, ELOC, ELOVL1, ELOVL2, ELOVL2-AS1, ELOVL6, ELP1, ELP3, ELP4, ELP5, EMB, EMC1-AS1, EMC10

Factor: MTA2 (metastasis associated 1 family member 2)
